Organism: Xenopus tropicalis
Source: Alliance of Genome Resources disease annotations
Evidence codes: IEA electronic annotation

Associated genes (1):
- prps1 (phosphoribosyl pyrophosphate synthetase 1): implicated via orthology, IEA based on PRPS1 (Hsa), Prps1 (Mmu), prps1a (Dre), prps1b (Dre)

Disease: X-linked deafness 1
An X-linked nonsyndromic deafness characterized by congenital profound sensorineural hearing loss in males and mild to moderate high-frequency hearing loss in heterozygous females that has material basis in mutation in the PRPS1 gene on chromosome Xq22.3.
Identifier: DOID:0111739
Synonyms: DFN2; DFNX1; hearing loss, X-linked 1; X-linked deafness 2, sensorineural congenital
Parent terms: is a X-linked nonsyndromic deafness
